PMC5814445-41467 2017 2688 MOESM14 ESM.xls-c WES Seq FU-Unnamed 7 STK36
Homo sapiens, Enrichr library Rummagene kinases

Study: PMC5814445
Set type: gene sets mined from supplementary tables of open-access papers
Resource: https://rummagene.com/

Genes (1654):
A4GNT, AADACL4, AAGAB, AAK1, AARS1, ABCA13, ABCA4, ABCB5, ABCB6, ABCC12, ABCC3, ABCD4, ABCF3, ABHD14A, ABTB2, ABTB3, ACAD10, ACIN1, ACOT1, ACOT11, ACOT13, ACOT2, ACP7, ACSM2A, ACSM2B,
ACTR5, ADAM2, ADAM30, ADAM32, ADAM33, ADAMTS13, ADAMTS15, ADAMTS16, ADAMTS3, ADAMTSL4, ADAT3, ADCY10, ADCY4, ADCY6, ADGRA1, ADGRD1, ADGRF5, ADGRG4, ADGRV1, ADIPOQ, ADM2, ADNP, ADPGK, AFAP1L2, AFMID,
AGAP1, AGFG2, AHCTF1, AHNAK2, AIPL1, AIRE, AK8, AK9, AKAP13, AKAP6, AKAP9, ALAD, ALDH3A1, ALDOB, ALK, ALOX15, ALPG, ALPI, ALPP, ALS2CL, AMBRA1, AMIGO2, ANAPC1, ANAPC5, ANGPTL4,
ANK2, ANKRD13A, ANKRD34A, ANKRD39, ANKRD6, ANKRD63, ANLN, ANO7, ANPEP, ANXA4, APBA3, APOB, APOBEC3B, APOBEC3D, APOBEC3F, APOBEC3G, APOBEC3H, AQP4, AQP7, AQP7B, AQP7P3, ARAP3, ARHGAP11A, ARHGAP21, ARHGAP23,
ARHGAP30, ARHGAP42, ARHGEF1, ARHGEF17, ARHGEF38, ARHGEF7, ARID2, ARRDC2, ARSG, ASAP3, ASB15, ASH2L, ASPHD1, ASTN2, ASZ1, ATAD5, ATF4, ATG2A, ATG2B, ATM, ATP13A3, ATP13A5, ATP1A4, ATP2A3, ATP2B4,
B3GNT8, B4GALNT3, BAIAP2L2, BAZ2B, BBOF1, BBS10, BCAM, BCHE, BCL2L13, BCL6, BCLAF1, BCO2, BCR, BEND6, BMP2K, BMP3, BOD1L1, BPIFB6, BRAF, BRCA1, BRCA2, BRD9, BRF2, BRPF3, BSPRY,
BTNL2, BZW1, C1QTNF1, CA1, CABIN1, CACHD1, CACNA1B, CACNA1F, CACNA1H, CACNA1I, CACNA2D3, CACNB3, CALD1, CAMTA1, CAPN8, CAPZA3, CARD10, CASP6, CASZ1, CATSPERG, CBS, CBX4, CC2D2B, CCDC13, CCDC138,
CCDC18, CCDC180, CCDC183, CCDC191, CCDC33, CCDC43, CCDC66, CCDC7, CCDC78, CCDC8, CCDC88C, CCDC9B, CCN1, CCNDBP1, CCNK, CCNL2, CD109, CD300LG, CD33, CD5, CDC23, CDC25B, CDC27, CDH23, CDH24,
CDHR2, CDK5RAP3, CDK7, CDKN2A, CDSN, CDT1, CEACAM1, CEACAM5, CEACAM6, CEACAM7, CELA1, CELSR1, CEMIP2, CEP112, CEP120, CEP126, CEP162, CEP170, CEP170B, CEP290, CEP295, CEP63, CFAP141, CFAP206, CFAP251,
CFAP46, CFAP77, CFAP91, CGN, CGRRF1, CHADL, CHAT, CHCHD6, CHD1, CHD2, CHD3, CHD5, CHEK2, CHI3L1, CHRNA5, CILP, CIRSR, CIZ1, CKAP4, CKAP5, CKM, CLBA1, CLCN2, CLDN16, CLDN3,
CLEC18A, CLEC18B, CLEC18C, CLEC1B, CLIP1, CLSPN, CMYA5, CNDP1, CNGB1, CNN3, CNOT12, CNTNAP3, CNTNAP3B, CNTNAP3C, CNTRL, COG8, COL11A2, COL15A1, COL16A1, COL18A1, COL26A1, COL27A1, COL2A1, COL3A1, COL4A2,
COL5A1, COL5A3, COL6A2, COL7A1, COLEC12, COQ8B, CORO1B, CORO6, COX7A2, COX7A2P2, CPNE1, CPQ, CPS1, CPXM2, CPZ, CR1, CR1L, CRACD, CRB2, CROCC, CS, CSAD, CSF1R, CSMD2, CSNK1G1,
CST9, CST9L, CST9LP1, CT45A1, CT45A10, CT45A2, CT45A3, CT45A5, CT45A6, CT45A7, CT45A8, CT45A9, CTBP2, CTBS, CTCF, CTNND1, CTSF, CTTNBP2, CTU2, CUL9, CUTA, CYBB, CYFIP1, CYLC1, CYP1B1,
CYP2A13, CYP2A6, CYP2A7, CYP2F1, CYP2F2P, CYP2S1, CYP4B1, CYP7A1, CYP7B1, CYRIA, DAAM1, DAB2, DBH, DCAF13, DCAF8, DCBLD2, DCHS1, DCHS2, DCLRE1B, DCTN1, DCTPP1, DDHD1, DDIAS, DDX11, DDX11L8,
DDX12P, DDX20, DDX28, DENND1A, DENND2B, DEPDC5, DGCR8, DGKQ, DHDH, DHRS9, DHX16, DHX38, DIP2B, DIP2C, DIS3L, DISP2, DLEC1, DLG5, DLX6, DMAP1, DMKN, DMPK, DMRT1, DMRT2, DMTN,
DMXL2, DNAH1, DNAH11, DNAH14, DNAH2, DNAH3, DNASE1, DND1, DNLZ, DNM1, DNM3, DOCK10, DOCK9, DPH7, DPP10, DPYD, DRD4, DSC2, DSG4, DTNA, DUSP12, DVL2, DYNC2I1, DYSF, ECE2,
EDA, EDA2R, EEF1B2, EEF2K, EEF2KMT, EFCAB3, EFHB, EFR3B, EGFL7, EHD4, EHHADH, EIF2AK4, EIF3K, ELF3, ELMO3, ELP1, ENPEP, EP400, EPB41, EPB41L1, EPB42, EPDR1, EPHA2, EPHA7, EPHA8,
EPHX2, EPM2A, EPN1, EPPK1, EPRS1, EPS15, ERCC4, ERCC6, ERICH6B, ERMARD, ERVFRD-1, ESAM, ESPL1, ESPNL, ETFDH, ETV4, EVA1C, EVC2, EVI2B, EVPL, EWSR1, EXOSC3, EXOSC8, EYA1, EZH2,
FABP9, FAM131B, FAM161A, FAM161B, FAM171B, FAM174A, FAM186A, FAM193B, FAM3D, FAM53A, FAM76B, FAM86B1, FAM86B2, FAM8A1, FAN1, FASTKD1, FAT1, FAT3, FAT4, FBLN1, FBLN2, FBN2, FBXO2, FBXW12, FBXW5,
FBXW7, FBXW9, FCGBP, FCN1, FCN2, FCRL3, FCRL5, FCSK, FERD3L, FGB, FGD1, FGD4, FGD5, FGF5, FGFR3, FHDC1, FITM1, FLNA, FMN1, FMNL1, FN1, FNBP1, FNBP4, FNDC1, FOS,
FOXE1, FOXI1, FOXR1, FPGS, FRAS1, FREM1, FREM2, FRG1, FRG2, FRG2B, FRG2C, FRMD4B, FRMPD1, FRMPD2, FRMPD2B, FSTL4, FTH1, FUT2, FUT2BP, FUT7, FXR2, FYB1, FYB2, FZD7, FZD8,
G3BP2, GAA, GABBR2, GABRA6, GABRE, GAL3ST2, GALNT11, GALNT12, GALNT2, GALNT7, GALNTL6, GALR2, GAMT, GARIN3, GAS2L2, GASK1A, GATA2, GATD1, GBP5, GBX1, GCC2, GCM2, GFAP, GGNBP2, GGT1,
GGT2P, GGT3P, GGTLC1, GGTLC2, GGTLC3, GIN1, GJB2, GJB4, GLB1L3, GLI2, GLI3, GLT6D1, GNAT3, GOLGA1, GOLGA2, GOLGA5, GON4L, GPATCH4, GPC6, GPLD1, GPR142, GPR146, GPR156, GPR157, GPR50,
GPR87, GPRC6A, GPRIN2, GPRIN3, GPSM1, GPX5, GRAMD1A, GRB14, GRB7, GSPT1, GSTA1, GSTA2, GSTA3, GSTA5, GSTM1, GSTM5, H1-1, HACL2, HAL, HAO1, HAVCR1, HBS1L, HEATR4, HEATR6, HECTD3,
HEG1, HELZ2, HERC2, HEXD, HGFAC, HIVEP2, HKDC1, HLA-DQB1, HLA-DQB2, HLA-DRB1, HLA-DRB3, HLA-DRB4, HLA-DRB5, HLCS, HMCN1, HMCN2, HOMEZ, HOXA1, HOXA4, HOXB1, HOXD9, HPS5, HPSE, HR, HRCT1,
HS1BP3, HS3ST1, HSD17B3, HSF4, HSPA9, HSPG2, HTR3B, HTRA1, HTRA3, HYDIN, HYI, IARS1, ICAM1, IDNK, IFFO1, IFNA1, IFNA10, IFNA13, IFNA14, IFNA16, IFNA17, IFNA2, IFNA21, IFNA4, IFNA5,
IFNA6, IFNA7, IFNA8, IFNGR1, IFT140, IFT57, IGDCC4, IGF2R, IGFALS, IGFLR1, IGFN1, IGLL1, IGLL5, IGSF3, IKBKE, IL17RC, IL25, IL31, IL36R, IL4R, IL7R, INPP5F, INSYN1, INTS15, INVS,
IPO5, IPO8, IRF5, IRS1, ISL1, ISLR, ITGA2, ITGA6, ITGB3, ITIH1, ITIH5, ITPKB, ITPRID1, JAG1, JAK1, JAK3, JAKMIP3, JMJD1C, KALRN, KANK3, KAT6A, KAT6B, KATNAL2, KBTBD3, KCNA3,
KCNG2, KCNMA1, KCNMB3, KCNN2, KCNU1, KCTD19, KCTD3, KDM1B, KDM8, KDR, KIAA0232, KIAA0586, KIAA1549L, KIAA1671, KIAA1755, KIF15, KIF16B, KIF21A, KIF24, KIF26A, KIF27, KIF7, KIFC2, KIR2DL1, KIR2DL2,
KIR2DL3, KIR2DL4, KIR2DL5A, KIR2DL5B, KIR2DP1, KIR2DS1, KIR2DS2, KIR2DS3, KIR2DS4, KIR2DS5, KIR3DL1, KIR3DL2, KIR3DL3, KIR3DP1, KIR3DS1, KIRREL1, KIT, KLF2, KLHDC4, KLHL14, KLHL28, KLHL30, KLHL33, KLHL40, KLK1,
KLK14, KLKB1, KMT2C, KMT2D, KMT5A, KRI1, KRT10, KRT24, KRT25, KRT77, KRTAP1-1, KRTAP1-3, KRTAP1-4, KRTAP1-5, KRTAP17-1, KRTAP29-1, KRTAP4-11, KRTAP4-3, KRTAP4-5, KRTAP9-2, KRTAP9-3, KRTAP9-4, KRTAP9-6, KRTAP9-7, KRTAP9-8,
KRTAP9-9, KSR2, LAMA1, LAMA2, LAMA5, LAMC3, LAMP2, LANCL2, LCE1B, LCE1C, LCE1E, LCE1F, LCN15, LCP2, LCT, LGALS9, LGALS9B, LGALS9C, LILRA1, LILRA2, LILRA3, LILRA4, LILRA6, LILRB1, LILRB2,
LILRB5, LIPN, LOXHD1, LOXL1, LOXL2, LRATD1, LRP1, LRP1B, LRP2, LRRC17, LRRC26, LRRC37A, LRRC37A2, LRRC37A3, LRRC37B, LRRC4C, LRRC56, LRRIQ1, LRRN3, LRSAM1, LSM14A, LTBP4, LYRM1, MACF1, MAD1L1,
MAGEE1, MAGI1, MAML1, MAML2, MAML3, MAN2A2, MAP2, MAP3K3, MAP7, MAPK11, MAPK6, MAPKBP1, MARF1, MARK3, MAST4, MASTL, MAZ, MB21D2, MC1R, MCAM, MCAT, MCC, MCOLN3, MDC1, ME1,
MED15, MED30, MEF2A, MELTF, MEP1B, MESP2, METTL9, MFAP2, MGAT2, MGAT5B, MGMT, MGST2, MIDEAS, MIEF1, MIER2, MIOX, MIS18BP1, MKI67, MLH1, MLKL, MMP15, MMP17, MMS19, MOCS1, MOK,
MORN1, MPEG1, MR1, MRPL13, MRPL39, MRPL57, MRPS18A, MSH3, MSH4, MSH6, MTAP, MTERF3, MTHFD1L, MTMR10, MTMR3, MTTP, MUC16, MUC17, MUC2, MUC20, MUC4, MUC5B, MUC6, MUS81, MYBL1,
MYBPH, MYCBPAP, MYG1, MYH14, MYO18B, MYO7A, MYO7B, MYRFL, NAA38, NAALADL2, NACAD, NAPSA, NBEAL1, NCAN, NCAPD3, NCKAP5, NCOA3, NCOR2, NDC1, NDUFA5, NEB, NEDD9, NEFH, NEIL2, NEMF,
NES, NEUROD4, NGEF, NGF, NHERF2, NHLRC3, NHSL2, NID2, NKTR, NLGN3, NLN, NLRC4, NLRC5, NLRP1, NLRP10, NLRP12, NLRP3, NME3, NME8, NOL8, NOP53, NOTCH1, NOTCH3, NPDC1, NPHP4,
NPR3, NR1H2, NR1I2, NRBP2, NRP2, NRXN2, NSD3, NSFL1C, NT5C, NT5M, NTN4, NTN5, NTSR2, NUB1, NUCB2, NUCLEOLIN, NUMBL, NUP153, NUS1, NUTM1, NUTM2A, NUTM2B, NUTM2D, NUTM2E, NUTM2F,
NUTM2G, NWD1, OARD1, OBP2A, OBP2B, OBSCN, OBSL1, ONECUT1, OPLAH, OR10G3, OR10J5, OR13C9, OR1B1, OR1J1, OR1N1, OR1N2, OR2A4, OR2A7, OR2C1, OR2D2, OR2T12, OR2T33, OR2T8, OR3A1, OR4A15,
OR4A47, OR4A4P, OR4F6, OR4L1, OR51Q1, OR52H1, OR52L1, OR52L2P, OR56B4, OR5H1, OR5H15, OR5H2, OR5H8, OR6C6, OR7G3, OR8B4, OR8I2, OR8K3, OSBPL1A, OSBPL7, OSCP1, OTC, OTOF, OTOG, OTUD1,
OTUD7A, OXA1L, P2RX5, PACRGL, PAFAH2, PAK4, PALB2, PAQR5, PARP1, PARP4, PCDH15, PCDH18, PCDHA1, PCDHA2, PCDHA3, PCDHA6, PCDHA7, PCDHA8, PCDHA9, PCDHB1, PCDHB10, PCDHB13, PCDHB15, PCDHB16, PCDHB2,
PCDHB8, PCDHB9, PCDHGA1, PCDHGB4, PCGF1, PCK2, PCLO, PCMTD1, PCNT, PCNX2, PCP4L1, PCSK5, PCYT1A, PDCD7, PDE6A, PDE6B, PDGFRB, PDIA2, PDILT, PDPR, PDZD2, PDZRN3, PDZRN4, PEAK1, PEX26,
PEX6, PGLS, PGLYRP3, PHF2, PHLDB2, PHLDB3, PIEZO1, PIEZO2, PIGG, PIK3C2G, PIK3CD, PIK3R1, PIK3R2, PITPNM1, PKD1, PKD1L2, PKHD1, PKNOX2, PKP4, PLA2G3, PLBD1, PLCH2, PLEC, PLEKHA7, PLEKHG5,
PLPP2, PLXND1, PMP2, PMS2, PNLIPRP2, PNPLA7, PNRC1, PODXL, POGLUT3, POLE, POLG, POLI, POLM, POM121, POM121B, POM121C, POMK, POR, POT1, POU6F2, PPAT, PPFIA4, PPIL6, PPP1R15B, PPP1R26,
PPP1R36, PPP2R3A, PRAM1, PRDM1, PRDM10, PRDM2, PREX2, PRICKLE4, PRKAG3, PRKCH, PRKD2, PRMT8, PROB1, PRR14L, PRRC1, PRRC2B, PRRC2C, PRRT4, PRSS1, PRSS12, PRSS2, PRSS3, PRSS36, PRSS3P2, PRSS54,
PRUNE2, PSG1, PSG3, PSG4, PSG6, PSG7, PSG8, PSG9, PSMA1, PSMB2, PSMB7, PSMD13, PSMD8, PSPH, PSTPIP2, PTCH1, PTGES2, PTH1R, PTPN18, PTPN22, PTPN4, PTPN6, PTPRC, PTPRD, PTPRK,
PTPRQ, PTPRR, PUS1, PWWP2B, QRFPR, RAB11FIP1, RAB17, RAB26, RAB27B, RAB5C, RABEPK, RAD1, RAD23A, RAD23B, RAD51AP2, RAD51B, RAD51C, RAD51D, RAG2, RAI1, RANBP2, RANBP6, RAP1GAP, RARB, RBBP6,
RBM12, RBM20, RBM33, RCBTB1, RD3, RELN, REM1, REPIN1, RETNLB, REXO1, RFPL1, RFPL2, RFPL3, RFPL4A, RFPL4AL1, RFTN2, RFX7, RHBDD3, RHBG, RHOT1, RHPN2, RHPN2P1, RIC8A, RIGI, RIMBP2,
RIN3, RING1, RIOX2, RLF, RNASET2, RNH1, ROBO4, RP1, RP1L1, RPE, RPEL1, RPL14, RPL3L, RPTOR, RREB1, RRN3, RRN3P2, RRP8, RSKR, RSL1D1, RTEL1, RTKN2, RTN4RL1, RTP2, RTRAF,
RUSC2, RYR3, S100A10, SACK1B, SACK1C, SAMD10, SAMD11, SAMD4A, SAMHD1, SAPCD2, SARDH, SART1, SATB1, SBSN, SCAI, SCFD2, SCLY, SCMH1, SCN4B, SCN7A, SCN8A, SCP2, SCRN3, SDCBP2, SDE2,
SDHA, SDK1, SEC14L4, SEC16A, SELENOO, SEMA4D, SEMA4G, SEMA6A, SEMA6C, SEMG1, SEMG2, SENP1, SERINC1, SETBP1, SETD2, SFRP1, SFT2D1, SFTPA1, SFTPA2, SGSM1, SGSM2, SH2B3, SH2D2A, SH2D3C, SH3BP2,
SH3PXD2A, SH3TC2, SHANK1, SHCBP1, SHPK, SHQ1, SHROOM2, SHROOM4, SIDT2, SIGLEC1, SIGLEC24P, SIGLEC6, SIGLECL1, SIK1, SIRPB1, SIRPG, SIX2, SKIDA1, SLC11A1, SLC12A7, SLC1A7, SLC22A1, SLC25A33, SLC25A34, SLC25A47,
SLC26A1, SLC26A2, SLC26A4, SLC26A9, SLC28A1, SLC28A2, SLC29A2, SLC29A4, SLC2A9, SLC34A2, SLC34A3, SLC35B2, SLC35D1, SLC38A10, SLC39A12, SLC39A14, SLC39A8, SLC41A3, SLC4A3, SLC4A5, SLC5A1, SLC5A11, SLC67A1, SLC6A5, SLC7A13,
SLC7A14, SLC7A7, SLC7A9, SLC8A3, SLC9A8, SLC9B1, SLCO5A1, SLITRK3, SLX4, SMCO4, SMG7, SMPD4, SMPDL3A, SMTNL1, SNAPC4, SNCAIP, SNRPA, SNUPN, SNX22, SORBS1, SORCS2, SORCS3, SPAG17, SPAG8, SPATA21,
SPATA25, SPATA31D1, SPATA31E1, SPATA46, SPATA9, SPATS2, SPEF2, SPEG, SPEN, SPG11, SPIB, SPINK13, SPOCD1, SPP2, SPRR2A, SPRR2B, SPRR2D, SPRR2E, SPRR2F, SPRR2G, SPTB, SPTBN4, SPTBN5, SRA1, SRL,
SRRM4, SS18L1, SSTR4, STARD3, STARD9, STAT5B, STK3, STK32A, STK36, STPG3, STX2, STXBP5, SULT1A1, SULT1A2, SULT1A3, SULT1A4, SUN1, SUOX, SUPT4H1, SURF6, SV2C, SVEP1, SYNE1, SYNE2, SYNJ1,
SYNM, TACC2, TANGO6, TARBP1, TAS2R14, TASOR, TBC1D2, TBC1D25, TBC1D32, TBC1D5, TCEAL3, TCEAL5, TCIRG1, TDG, TDO2, TDRD9, TDRP, TEAD4, TENM2, TENM3, TENM4, TET2, TEX44, TFDP1, TFDP3,
TFF3, TGIF1, TGOLN2, THBS4, THEM5, THNSL2, THOP1, THSD4, TIAM1, TICRR, TJAP1, TJP2, TLE1, TLN2, TLR8, TLX2, TM9SF1, TMC3, TMC7, TMEM121, TMEM132C, TMEM198, TMEM215, TMEM245, TMEM255B,
TMEM71, TMEM74B, TMEM82, TMTC4, TMX2, TNC, TNFAIP3, TNFRSF8, TNN, TNP2, TNR, TNRC18, TOE1, TONSL, TOP1MT, TOX2, TP53BP1, TPCN2, TPD52L3, TPTE, TPTE2, TRAK1, TRIM66, TRIM68, TRIML1,
TRMO, TRPM1, TRPM3, TRPM4, TRPV4, TSACC, TSC1, TSC2, TSC22D1, TSEN54, TSPAN11, TSPOAP1, TSPYL1, TSPYL6, TSR1, TTBK1, TTC24, TTF1, TTLL11, TTN, TULP4, TUSC1, TYK2, UAP1L1, UBA7,
UBAP2, UBE2F, UBQLN1, UBXN11, UGT2B10, UGT2B11, UGT2B15, UGT2B17, UGT2B28, UGT2B4, UGT2B7, UMODL1, UNC45A, UNC5D, UPK3B, UQCC3, URB1, USB1, USP11, USP28, USP34, USP35, USP37, USP42, USP53,
USP9X, UTP20, UVSSA, VANGL2, VEZT, VIPR1, VPS13D, VPS16, VPS33B, VPS37C, VSIG10L, VWA2, VWA5B2, WDR17, WDR31, WDR35, WDR36, WDR38, WDR48, WDR49, WDR62, WDR81, WDR93, WFS1, WHRN,
WNT10B, WRNIP1, WWOX, XAB2, XDH, XIRP2, XK, XPO5, XYLT1, YY1AP1, ZAN, ZBTB22, ZBTB33, ZBTB49, ZBTB5, ZCCHC8, ZDHHC11, ZDHHC11B, ZDHHC16, ZDHHC3, ZFHX3, ZFHX4, ZFPM1, ZFYVE1, ZFYVE19,
ZFYVE26, ZIC5, ZKSCAN7, ZNF106, ZNF117, ZNF142, ZNF169, ZNF205, ZNF212, ZNF219, ZNF236, ZNF248, ZNF267, ZNF3, ZNF324, ZNF324B, ZNF408, ZNF462, ZNF469, ZNF474, ZNF486, ZNF490, ZNF506, ZNF516, ZNF551,
ZNF566, ZNF579, ZNF595, ZNF644, ZNF664, ZNF670, ZNF679, ZNF687, ZNF703, ZNF708, ZNF716, ZNF718, ZNF722, ZNF726, ZNF728, ZNF732, ZNF735, ZNF831, ZNF839, ZNF852, ZNF880, ZNF90, ZNHIT6, ZPR1, ZSCAN25,
ZSWIM1, ZSWIM2, ZW10, ZWINT
